Organism: Homo sapiens
Source: DSigDB
Evidence: PubChem bioassay activity

Targets (2):
- ESR1 (estrogen receptor 1): Potency 0.0138 uM; Ratio Potency (uM) 0.0309183 uM; Potency 21.6899 uM
- SENP8 (SUMO peptidase family member, NEDD8 specific)

Compound: DIISOBUTYL PHTHALATE
